Set: PMC6874977 F3
Species: Homo sapiens
Database: Enrichr library PFOCR Pathways 2023
Study: PMC6874977
Set type: genes read from a pathway figure of a published paper
Resource: https://pfocr.wikipathways.org/

Genes (39):
CCR8, UTS2B, FPR1, GNG4, FPR2, CXCR1, CXCL5, GPR4, PROK2, SSTR2, AGT, GALR1, CNR1, GAL, PPY, CHRM1, OXTR, GCG, INSL5, HCAR3, F2RL2, CXCL6, CXCL8, EDN3, NPY1R,
GRP, SSTR1, CXCL12, NPSR1, SAA1, NPY, PMCH, CXCL1, SAA2, CCL28, AGTR1, PPBP, APLN, CXCL2
